GO term: perisynaptic extracellular matrix
Species: Macaca mulatta
Database: Gene Ontology annotations
Description: The portion of the extracellular matrix that lies within the perisynaptic space.
Identifier: GO:0098966
Synonyms: extrasynaptic extracellular matrix; perisynaptic ECM
Parent terms: is a synapse-associated extracellular matrix
Child terms with annotated genes: perineuronal net (9)
Aspect: cellular component
Evidence codes: IBA biological aspect of ancestor; IEA electronic annotation

Genes annotated directly (2):
- ACAN (aggrecan): is active in, IEA
- TNC (tenascin C): is active in, IBA; IEA

Further genes annotated to more specific terms (8):
- BCAN (brevican)
- HAPLN1 (hyaluronan and proteoglycan link protein 1)
- HAPLN2 (hyaluronan and proteoglycan link protein 2)
- HAPLN3 (hyaluronan and proteoglycan link protein 3)
- HAPLN4 (hyaluronan and proteoglycan link protein 4)
- NCAN (neurocan)
- TNR (tenascin R)
- VCAN (versican)
